G protein-coupled receptor internalization (GO:0002031)
Homo sapiens, miEAA, GO Annotations indirect mature

microRNAs (167):
hsa-miR-122-5p, hsa-miR-1238-3p, hsa-miR-125a-3p, hsa-miR-125b-5p, hsa-miR-126-3p, hsa-miR-127-5p, hsa-miR-1296-3p, hsa-miR-1297, hsa-miR-1302, hsa-miR-132-3p, hsa-miR-1343-5p, hsa-miR-1470, hsa-miR-148b-3p, hsa-miR-149-5p, hsa-miR-150-5p, hsa-miR-181a-5p, hsa-miR-181b-5p, hsa-miR-181c-5p, hsa-miR-181d-5p, hsa-miR-186-5p, hsa-miR-1914-3p, hsa-miR-194-3p, hsa-miR-1976, hsa-miR-2115-5p, hsa-miR-223-5p,
hsa-miR-2276-5p, hsa-miR-2277-3p, hsa-miR-2467-5p, hsa-miR-26a-5p, hsa-miR-26b-5p, hsa-miR-29b-2-5p, hsa-miR-302f, hsa-miR-30a-5p, hsa-miR-3120-3p, hsa-miR-3121-3p, hsa-miR-3140-3p, hsa-miR-3150a-3p, hsa-miR-3174, hsa-miR-3175, hsa-miR-3184-5p, hsa-miR-3188, hsa-miR-3199, hsa-miR-3202, hsa-miR-324-3p, hsa-miR-329-5p, hsa-miR-330-5p, hsa-miR-335-5p, hsa-miR-338-5p, hsa-miR-342-5p, hsa-miR-361-3p,
hsa-miR-3613-3p, hsa-miR-3616-5p, hsa-miR-365a-3p, hsa-miR-365a-5p, hsa-miR-365b-3p, hsa-miR-365b-5p, hsa-miR-3662, hsa-miR-374c-5p, hsa-miR-379-3p, hsa-miR-380-3p, hsa-miR-382-5p, hsa-miR-3913-3p, hsa-miR-3924, hsa-miR-3934-5p, hsa-miR-3975, hsa-miR-3978, hsa-miR-411-3p, hsa-miR-423-5p, hsa-miR-4271, hsa-miR-4279, hsa-miR-4298, hsa-miR-4316, hsa-miR-4450, hsa-miR-4456, hsa-miR-4462,
hsa-miR-4464, hsa-miR-4465, hsa-miR-4469, hsa-miR-4495, hsa-miR-4640-3p, hsa-miR-4645-3p, hsa-miR-4645-5p, hsa-miR-4651, hsa-miR-4664-5p, hsa-miR-4666a-3p, hsa-miR-4667-3p, hsa-miR-4670-3p, hsa-miR-4673, hsa-miR-4710, hsa-miR-4722-3p, hsa-miR-4725-3p, hsa-miR-4747-5p, hsa-miR-4748, hsa-miR-4779, hsa-miR-485-5p, hsa-miR-491-5p, hsa-miR-500b-3p, hsa-miR-508-5p, hsa-miR-5087, hsa-miR-5194,
hsa-miR-5196-5p, hsa-miR-520d-5p, hsa-miR-524-5p, hsa-miR-525-3p, hsa-miR-541-3p, hsa-miR-544a, hsa-miR-548c-3p, hsa-miR-562, hsa-miR-568, hsa-miR-5697, hsa-miR-573, hsa-miR-574-5p, hsa-miR-605-3p, hsa-miR-6077, hsa-miR-608, hsa-miR-6126, hsa-miR-615-3p, hsa-miR-633, hsa-miR-642a-5p, hsa-miR-6509-5p, hsa-miR-654-5p, hsa-miR-655-3p, hsa-miR-660-5p, hsa-miR-670-3p, hsa-miR-6727-3p,
hsa-miR-6734-5p, hsa-miR-6737-5p, hsa-miR-6738-5p, hsa-miR-6742-5p, hsa-miR-6747-3p, hsa-miR-6747-5p, hsa-miR-6763-5p, hsa-miR-6769a-5p, hsa-miR-6769b-5p, hsa-miR-6778-3p, hsa-miR-6779-5p, hsa-miR-6780a-3p, hsa-miR-6780b-5p, hsa-miR-6783-5p, hsa-miR-6804-5p, hsa-miR-6812-5p, hsa-miR-6814-5p, hsa-miR-6819-5p, hsa-miR-6825-5p, hsa-miR-6857-5p, hsa-miR-6859-3p, hsa-miR-6867-5p, hsa-miR-6881-3p, hsa-miR-6884-5p, hsa-miR-6886-3p,
hsa-miR-6887-3p, hsa-miR-6892-3p, hsa-miR-7106-5p, hsa-miR-7111-3p, hsa-miR-7515, hsa-miR-764, hsa-miR-765, hsa-miR-7850-5p, hsa-miR-8052, hsa-miR-877-3p, hsa-miR-921, hsa-miR-92a-2-5p, hsa-miR-92a-3p, hsa-miR-938, hsa-miR-939-5p, hsa-miR-9500, hsa-miR-98-5p
